# PMC7327976-mmc12.xlsx-up ESRD SGs-gene Symbol

Organism: Homo sapiens
Source: Enrichr library Rummagene signatures
Set type: gene sets mined from supplementary tables of open-access papers
Resource: https://rummagene.com/

Labelled up (88):
- ADAM9 (ADAM metallopeptidase domain 9)
- ANG (angiogenin)
- ANXA1 (annexin A1)
- ASAH1 (N-acylsphingosine amidohydrolase 1)
- ASGR1 (asialoglycoprotein receptor 1)
- ATG5 (autophagy related 5)
- ATRN (attractin)
- C3 (complement C3)
- CCNL1 (cyclin L1)
- CD14 (CD14 molecule)
- CD44 (CD44 molecule (IN blood group))
- CD48 (CD48 molecule)
- CFD (complement factor D)
- CHPF2 (chondroitin polymerizing factor 2)
- CHST7 (carbohydrate sulfotransferase 7)
- CMPK1 (cytidine/uridine monophosphate kinase 1)
- CNPY2 (canopy FGF signaling regulator 2)
- CREG1 (cellular repressor of E1A stimulated genes 1)
- CSF1R (colony stimulating factor 1 receptor)
- CTSC (cathepsin C)
- CTSH (cathepsin H)
- CTSS (cathepsin S)
- CXCL1 (C-X-C motif chemokine ligand 1)
- CXCL2 (C-X-C motif chemokine ligand 2)
- CXCL3 (C-X-C motif chemokine ligand 3)
- DSE (dermatan sulfate epimerase)
- EBAG9 (estrogen receptor binding site associated antigen 9)
- ENDOG (endonuclease G)
- ERP29 (endoplasmic reticulum protein 29)
- FABP5 (fatty acid binding protein 5)
- FABP5P3 (fatty acid binding protein 5 pseudogene 3)
- FBN2 (fibrillin 2)
- FCN1 (ficolin 1)
- FCN2 (ficolin 2)
- FKBP2 (FKBP prolyl isomerase 2)
- GALNT1 (polypeptide N-acetylgalactosaminyltransferase 1)
- GATD3 (glutamine amidotransferase class 1 domain containing 3)
- GM2A (ganglioside GM2 activator)
- GNS (glucosamine (N-acetyl)-6-sulfatase)
- GOLM1 (golgi membrane protein 1)
- GRN (granulin precursor)
- GUSB (glucuronidase beta)
- HBEGF (heparin binding EGF like growth factor)
- HEG1 (heart development protein with EGF like domains 1)
- HMGB1 (high mobility group box 1)
- HMGB2 (high mobility group box 2)
- HNRNPA2B1 (heterogeneous nuclear ribonucleoprotein A2/B1)
- HS2ST1 (heparan sulfate 2-O-sulfotransferase 1)
- HSPA5 (heat shock protein family A (Hsp70) member 5)
- IGFBP7 (insulin like growth factor binding protein 7)
- IL13RA1 (interleukin 13 receptor subunit alpha 1)
- IL15 (interleukin 15)
- IL6ST (interleukin 6 cytokine family signal transducer)
- IRAK3 (interleukin 1 receptor associated kinase 3)
- ITGA4 (integrin subunit alpha 4)
- KRT10 (keratin 10)
- LGALS1 (galectin 1)
- LIPA (lipase A, lysosomal acid type)
- MGAT4A (alpha-1,3-mannosyl-glycoprotein 4-beta-N-acetylglucosaminyltransferase A)
- MRPL35 (mitochondrial ribosomal protein L35)
- MRPS22 (mitochondrial ribosomal protein S22)
- MTHFD2 (methylenetetrahydrofolate dehydrogenase (NADP+ dependent) 2, methenyltetrahydrofolate cyclohydrolase)
- NDUFB5 (NADH:ubiquinone oxidoreductase subunit B5)
- NLRP3 (NLR family pyrin domain containing 3)
- NME3 (NME/NM23 nucleoside diphosphate kinase 3)
- NUCB2 (nucleobindin 2)
- PDGFC (platelet derived growth factor C)
- PDIA6 (protein disulfide isomerase family A member 6)
- PIBF1 (progesterone immunomodulatory binding factor 1)
- PIGK (phosphatidylinositol glycan anchor biosynthesis class K)
- PLAUR (plasminogen activator, urokinase receptor)
- PRDX4 (peroxiredoxin 4)
- PRNP (prion protein (Kanno blood group))
- PTX3 (pentraxin 3)
- RCN2 (reticulocalbin 2)
- RNASE2 (ribonuclease A family member 2)
- RNASE3 (ribonuclease A family member 3)
- RNASE4 (ribonuclease A family member 4)
- RNASE6 (ribonuclease A family member 6)
- S100A8 (S100 calcium binding protein A8)
- SDF2L1 (stromal cell derived factor 2 like 1)
- SIL1 (SIL1 nucleotide exchange factor)
- SMPDL3A (sphingomyelin phosphodiesterase acid like 3A)
- TGFBI (transforming growth factor beta induced)
- TPP1 (tripeptidyl peptidase 1)
- TXN (thioredoxin)
- VCAN (versican)
- VEGFA (vascular endothelial growth factor A)

Study: PMC7327976
